# RECOMBINANT VASCULAR ENDOTHELIAL GROWTH FACTOR

Organism: Homo sapiens
Source: DGIdb

Targets (14):
- TP73 (tumor protein p73): NCI
- PRL (prolactin): NCI
- PTGES (prostaglandin E synthase): NCI
- CCN2 (cellular communication network factor 2): NCI
- MYOD1 (myogenic differentiation 1): NCI
- NRG1 (neuregulin 1): NCI
- ANGPT2 (angiopoietin 2): NCI
- PIK3CG (phosphatidylinositol-4,5-bisphosphate 3-kinase catalytic subunit gamma): NCI
- FYN (FYN proto-oncogene, Src family tyrosine kinase): NCI
- NOS2 (nitric oxide synthase 2): NCI
- TERT (telomerase reverse transcriptase): NCI
- TGM2 (transglutaminase 2): NCI
- TP53 (tumor protein p53): NCI
- VHL (von Hippel-Lindau tumor suppressor): NCI
